microRNA set: bone mineralization involved in bone maturation (GO:0035630)
Species: Homo sapiens
Database: miEAA, GO Annotations indirect mature

microRNAs (100):
- hsa-let-7e-5p
- hsa-let-7i-5p
- hsa-miR-1-3p
- hsa-miR-10a-3p
- hsa-miR-1273h-5p
- hsa-miR-1277-5p
- hsa-miR-128-3p
- hsa-miR-129-5p
- hsa-miR-1305
- hsa-miR-130b-3p
- hsa-miR-130b-5p
- hsa-miR-133a-3p
- hsa-miR-149-3p
- hsa-miR-18b-5p
- hsa-miR-190a-3p
- hsa-miR-190a-5p
- hsa-miR-190b-5p
- hsa-miR-199a-3p
- hsa-miR-211-3p
- hsa-miR-214-5p
- hsa-miR-223-5p
- hsa-miR-24-3p
- hsa-miR-26a-5p
- hsa-miR-26b-5p
- hsa-miR-27a-3p
- hsa-miR-28-5p
- hsa-miR-297
- hsa-miR-299-3p
- hsa-miR-29a-3p
- hsa-miR-302a-5p
- hsa-miR-3065-5p
- hsa-miR-30b-3p
- hsa-miR-30c-1-3p
- hsa-miR-30c-2-3p
- hsa-miR-3122
- hsa-miR-3190-3p
- hsa-miR-3197
- hsa-miR-3202
- hsa-miR-3689a-3p
- hsa-miR-3689b-3p
- hsa-miR-3689c
- hsa-miR-3689d
- hsa-miR-377-5p
- hsa-miR-3913-5p
- hsa-miR-3929
- hsa-miR-421
- hsa-miR-4273
- hsa-miR-4284
- hsa-miR-4478
- hsa-miR-4493
- hsa-miR-450a-1-3p
- hsa-miR-4533
- hsa-miR-455-3p
- hsa-miR-4649-3p
- hsa-miR-4662a-3p
- hsa-miR-4711-3p
- hsa-miR-4728-5p
- hsa-miR-4753-3p
- hsa-miR-483-3p
- hsa-miR-485-5p
- hsa-miR-5011-5p
- hsa-miR-505-3p
- hsa-miR-539-5p
- hsa-miR-567
- hsa-miR-574-5p
- hsa-miR-576-5p
- hsa-miR-603
- hsa-miR-6086
- hsa-miR-6134
- hsa-miR-6499-3p
- hsa-miR-6513-5p
- hsa-miR-6514-3p
- hsa-miR-6516-5p
- hsa-miR-665
- hsa-miR-6739-3p
- hsa-miR-6765-5p
- hsa-miR-6771-3p
- hsa-miR-6779-5p
- hsa-miR-6780a-5p
- hsa-miR-6785-5p
- hsa-miR-6788-5p
- hsa-miR-6799-5p
- hsa-miR-6811-3p
- hsa-miR-6821-5p
- hsa-miR-6840-3p
- hsa-miR-6847-3p
- hsa-miR-6851-5p
- hsa-miR-6853-5p
- hsa-miR-6867-5p
- hsa-miR-6880-5p
- hsa-miR-6883-5p
- hsa-miR-6884-5p
- hsa-miR-7106-5p
- hsa-miR-7156-5p
- hsa-miR-7159-5p
- hsa-miR-7160-5p
- hsa-miR-7847-3p
- hsa-miR-7977
- hsa-miR-887-5p
- hsa-miR-98-5p
